Organism: Homo sapiens
Source: DSigDB
Evidence: text mining of abstracts

Genes named with it (4):
- ALB (albumin): PMID 21357554, 19906662, 24152677, 23593355, 21150788
- CYREN (cell cycle regulator of NHEJ): PMID 22825127, 23722696, 21799913, 21645965, 21078165
- PLAT (plasminogen activator, tissue type): PMID 21723448, 20473551, 23453629, 21817964, 21150788
- RHO (rhodopsin): PMID 22249601, 22872998, 20937993, 23619493, 24139155, 24532038

Compound: Perfluoropropane
